Transcription factor: SOX10 (SRY-box transcription factor 10)
Species: Homo sapiens
Database: ChEA3 tissue library, osteoblast
Content: genes co-expressed with the factor in samples of this tissue

Co-expressed genes (300):
REPS2, U82695.5, ABCC6, VPS51, CCDC69, HOXA13, KIZ, MITF, THRAP3P1, MTARC1, FSTL4, RP11-241I20.4, IL1R2, IMPA2, TLE6, RPL31P58, MME, HSH2D, PTGFR, ROR2, SCNN1A, FMO2, RP11-119H12.1, HAND2, P2RX7,
OCA2, MRO, RP13-198D9.4, ANGPT1, RP1-145M24.1, TSHZ2, ABCC6P1, OR7E87P, CPM, OR1F12P, SNX18P27, SOX13, AKR1C3, RP11-557J10.3, RP11-159H20.3, C11orf86, RP11-18M17.1, HOXA10, ART1, C15orf61, GALNTL5, CRTAP, HSPA2, NOA1, CTD-3006G17.2,
MAP1LC3C, MCTP2, STEAP4, CHI3L1, RASL10B, TMEM154, RP3-431A14.4, CTD-2262B20.1, RIN2, SLC44A1, FOXO1, CFHR1, COQ8A, USP29, AKR1C2, GPX3, RP11-483K5.2, CRP, PDZD2, POU5F1B, HOXA11, RP11-153M7.1, PPP1R1C, SCUBE2, MAF1,
PHKG1, TIMP4, PRR4, ABCG8, EEF2, CADM3, HS3ST4, SCN7A, ONECUT3, CDKN1C, FAM20A, RPS7P8, KCNE3, ANGPTL2, TSHR, PDGFD, ANGPTL7, PLCXD1, ALDH1A2, MMP7, FKBP8, APOC4-APOC2, RP11-136F16.2, RP11-368J22.2, FAM186A,
SESN1, MORF4L1P5, RP11-535I24.2, SH2D2A, RPL7AP58, TMEM196, OR7D2, CCL19, FKBP5, CCL13, TLE2, C8orf82, AOX1, SLPI, CNTN2, CIDEC, RPL5P22, ABCB11, GCOM1, AGBL4, SLC2A3P2, NPW, ACKR1, EXTL2P1, RP11-430A19.2,
NCBP2L, CYP4F27P, APOBEC3G, SLA2, HCLS1, SSTR5, PEX26, FMO1, ABCC9, PNRC1, PLEKHG6, GUSBP2, POTEB, RP11-823P9.3, HCAR2, CCDC68, VSNL1, METTL21C, FABP4, USP43, PPIAL4D, PCDHA4, SYNGR4, GNB5, ABCA6,
RARRES2P2, LGALS12, KLHL22, RXFP2, AC226119.4, GPR37L1, HOXD9, RAD1, RP11-130L8.3, RP11-12M9.3, TFAP4, H2BC6, RP3-514P16.1, OR10AB1P, CYB5R5, CBR4, WTIP, LRRTM3, THBS4, ACACB, FRG1HP, TMEM204, MYRIP, APOL4, TPM3P8,
DUSP23, SCARA5, MYZAP, FTO, UBXN2A, PTX3, ACP4, CST3, EIF4B, CTXN3, GABRR1, PLTP, DENND1A, NEFL, ERGIC3, SLC6A20, ADAMTSL2, MMP13, MXD4, ST13P12, KRTAP9-6, ZNF70, CHRDL2, RP11-475C16.1, PXMP4,
RPL13, P2RX4, IBA57, SHISA9, CARHSP1, STMN2, MCTP1, ACOXL, DFFA, EMILIN3, PPY, RP11-74D7.1, SFT2D2, HNRNPA1P30, KMO, KRT223P, AC066615.1, HOXD11, TAF8, LOC100421166, RP11-1023L17.2, HNF1A, CMBL, ADRA2A, CASP10,
AKR1C8, MTND5P32, AC006335.2, RP11-529I21.2, LAMA2, ZDHHC3, ZBTB3, SEPTIN1, TFDP2, AP5S1, TSPAN8, AK2P2, CALHM3, DNM1P51, KLF15, PDGFRL, RHO, CCNG1, SVEP1, ABCA9, SHF, PELI3, DSC3, STMND1, CCDC125,
ZNF483, DENND10P1, BAGE2, SF3A3P1, C4B, ST3GAL6, EEF1B2P1, RAPGEF3, EIF3FP3, RP11-124L9.2, FBXW5, NR1H3, KANK2, FLOT1, NOP53, GUSBP4, CROCC2, NEBL, ADA, STK11, PAPLN, MED9, CDH20, CSRNP3, PC,
SLC8B1, AGTR1, CTD-2110K23.1, RP11-346C16.6, CACNB2, RP11-452D2.2, PRRG4, ARHGAP42P5, ESPNP, TMEM236, WHAMMP3, H4C14, CLEC3B, ENPP7P1, JADE2, PPL, TMEM213, RERG, EVA1C, ZBTB25, RPL5P4, AC105342.1, SEC14L6, IRF2, SERPINB9
